SABVR
Caenorhabditis elegans, Alliance of Genome Resources curated wild-type expression

Ring interneuron, anteriorly projecting process that runs sublaterally, synapses to anterior body muscles in L1

Identifier: WBbt:0004997
Parent terms: is a SAB; is a retrovesicular ganglion neuron

Genes expressed here (52):
- sng-1 (Synaptogyrin homolog 1): (Nematoda Life Stage, immunohistochemistry) PMID:11514616
- ceh-88 (Homeobox domain-containing protein): (L4 larva Ce, in situ reporter) PMID:32814896
- madd-4 (Protein madd-4): (Nematoda Life Stage, in situ reporter) PMID:22014523
- npr-6 (G-protein coupled receptors family 1 profile domain-containing protein): (Nematoda Life Stage, in situ reporter) PMID:30392795
- frpr-7 (G-protein coupled receptors family 1 profile domain-containing protein): (Nematoda Life Stage, in situ reporter) PMID:30392795
- egl-44 (TEA domain-containing protein;Transcription enhancer factor-like protein egl-44): (Nematoda Life Stage, in situ reporter) PMID:30291162
- syg-1 (Ig-like domain-containing protein;Synaptogenesis protein syg-1): (Nematoda Life Stage, in situ reporter) PMID:19341471
- unc-17 (Vesicular acetylcholine transporter unc-17): (Nematoda Life Stage, in situ reporter) PMID:26705699
- unc-62 (Homeobox protein unc-62): (L4 larva Ce, in situ reporter) PMID:32814896
- inx-8 (Innexin-8): (Nematoda Life Stage, in situ reporter) PMID:19621339
- nsy-7 (Transcription factor nsy-7): (L4 larva Ce, in situ reporter) PMID:32814896
- acr-2 (Acetylcholine receptor subunit beta-type acr-2): (Nematoda Life Stage, in situ reporter) PMID:33378642
- ceh-82 (Homeobox domain-containing protein): (L4 larva Ce, in situ reporter) PMID:32814896
- sup-1 (Protein SUP-1): (Nematoda Life Stage, in situ reporter) PMID:23051648
- ceh-48 (One cut domain family member): (L4 larva Ce, in situ reporter) PMID:32814896
- del-1 (Amiloride-sensitive sodium channel subunit alpha;Degenerin del-1): (fully-elongated embryo Ce, in situ reporter) PMID:28677525; (adult Ce, in situ reporter) PMID:28677525; 3 more
- ceh-6 (Homeobox protein ceh-6): (Nematoda Life Stage, immunohistochemistry) PMID:11171402
- bnc-1 (Basonuclin zinc finger protein homolog): (larva Ce, expression assay) PMID:28056346; (larva Ce, expression assay) PMID:28677525; 2 more
- ddr-2 (Discoidin domain-containing receptor tyrosine kinase B): (all stages Ce, in situ reporter) PMID:25913400
- ceh-20 (Homeobox protein ceh-20): (L4 larva Ce, expression assay) PMID:32814896
- lgc-36 (Ligand-Gated ion Channel): (Nematoda Life Stage, in situ reporter) PMID:27740909
- gab-1 (Gamma-aminobutyric acid receptor subunit beta): (Nematoda Life Stage, in situ reporter) PMID:27740909
- cho-1 (High-affinity choline transporter 1): (Nematoda Life Stage, in situ reporter) PMID:26705699
- fax-1 (Nuclear hormone receptor family member fax-1): (Nematoda Life Stage, in situ reporter) PMID:10648229
- ceh-100 (Homeobox domain-containing protein): (L4 larva Ce, expression assay) PMID:32814896
- sri-18 (Serpentine Receptor, class T): (Nematoda Life Stage, in situ reporter) PMID:29293491
- ceh-21 (Homeobox protein ceh-21): (L4 larva Ce, in situ reporter) PMID:32814896
- unc-3 (Transcription factor unc-3): (adult Ce, in situ reporter) PMID:25913400; (larva Ce, in situ reporter) PMID:25913400
- glr-5 (GLutamate Receptor family (AMPA)): (Nematoda Life Stage, in situ reporter) PMID:11222641
- flp-11 (SPLDEEDFAPESPLQ-amide): (Nematoda Life Stage, in situ reporter) PMID:15236235
- ceh-18 (Homeobox protein ceh-18;POU domain protein): (L4 larva Ce, in situ reporter) PMID:32814896
- zag-1 (Zinc finger E-box-binding homeobox protein zag-1): (L4 larva Ce, in situ reporter) PMID:32814896
- ceh-38 (Homeobox protein ceh-38;One cut domain family member): (L4 larva Ce, in situ reporter) PMID:32814896
- unc-8 (Degenerin unc-8): (Nematoda Life Stage, in situ reporter) PMID:25913400; (Nematoda Life Stage, in situ reporter) PMID:33378642
- lin-41 (Protein lin-41): (Nematoda Life Stage, expression assay) PMID:35622497
- ceh-44 (Homeobox protein cut-like ceh-44): (L4 larva Ce, expression assay) PMID:32814896
- ceh-58 (Homeobox domain-containing protein): (L4 larva Ce, expression assay) PMID:32814896
- ceh-39 (Homeobox protein ceh-39): (L4 larva Ce, in situ reporter) PMID:32814896
- lgc-37 (Ligand-Gated ion Channel): (Nematoda Life Stage, in situ reporter) PMID:27740909
- zfh-2 (Zinc Finger and Homeobox;Zinc finger homeobox protein 4;Zinc finger protein): (L4 larva Ce, expression assay) PMID:32814896
- srh-15 (Serpentine Receptor, class H): (Nematoda Life Stage, in situ reporter) PMID:33378642
- lin-29 (C2H2-type domain-containing protein;Zinc finger transcription factor lin-29): (adult Ce, expression assay) PMID:30599092; (L4 larva Ce, expression assay) PMID:30599092
- ser-2 (G-protein coupled receptors family 1 profile domain-containing protein;Tyramine receptor Ser-2): (Nematoda Life Stage, in situ reporter) PMID:14568548
- ceh-89 (Homeodomain-only protein): (L4 larva Ce, expression assay) PMID:32814896
- ceh-30 (Homeobox protein ceh-30): (L4 larva Ce, in situ reporter) PMID:32814896
- glr-4 (GLutamate Receptor family (AMPA)): (Nematoda Life Stage, in situ reporter) PMID:33378642; (Nematoda Life Stage, in situ reporter) PMID:25913400
- exc-7 (RRM domain-containing protein): (newly molted young adult hermaphrodite Ce, expression assay) PMID:32550450
- srb-16 (Serpentine receptor class beta-16): (Nematoda Life Stage, expression assay) PMID:28662030
- irx-1 (Putative iroquois-class homeodomain protein irx-1): (L4 larva Ce, in situ reporter) PMID:32814896
- unc-4 (Homeobox protein unc-4): (Nematoda Life Stage, in situ reporter) PMID:7555714; (Nematoda Life Stage, in situ reporter) PMID:11245684; 2 more
- ceh-41 (Homeobox domain-containing protein): (L4 larva Ce, in situ reporter) PMID:32814896
- ceh-74 (Homeobox domain-containing protein): (L4 larva Ce, in situ reporter) PMID:32814896
